Organism: Homo sapiens
Source: miEAA, NPInter mature

microRNAs (24):
- hsa-miR-30e-3p
- hsa-miR-337-3p
- hsa-miR-455-3p
- hsa-miR-3153
- hsa-miR-93-3p
- hsa-miR-29c-3p
- hsa-miR-493-3p
- hsa-miR-425-3p
- hsa-miR-423-3p
- hsa-miR-30d-3p
- hsa-miR-3065-3p
- hsa-miR-29a-3p
- hsa-miR-494-3p
- hsa-miR-199a-3p
- hsa-miR-762
- hsa-miR-16-1-3p
- hsa-miR-1913
- hsa-miR-324-3p
- hsa-miR-1910-5p
- hsa-miR-29b-2-5p
- hsa-miR-30a-3p
- hsa-miR-125a-3p
- hsa-miR-185-3p
- hsa-miR-3184-5p

microRNA set: SEPW1
